Waardenburg syndrome type 2E
Homo sapiens, GenCC gene-disease validity submissions

Identifier: MONDO:0012698

Genes (1):
- SOX10 (SRY-box transcription factor 10): strong (autosomal dominant, Labcorp Genetics (formerly Invitae)) PMID:9462749 PMID:12189494; strong (autosomal dominant, PanelApp Australia) PMID:23643381 PMID:24845202; definitive (autosomal dominant, G2P) PMID:8911608 PMID:9462749
